Phenotype: tormogen cell
Species: Drosophila melanogaster
Database: FlyBase phenotype annotations (phenotypic class, or the anatomical structure affected)
Description: The eo accessory cell that makes the socket that supports the innervated cuticular sensory structure of an eo-type sensillum.
Identifier: FBbt:00005171
Parent terms: is a eo sensory organ accessory cell

Genes whose perturbation gives this phenotype (46):
- amos (absent MD neurons and olfactory sensilla): amos<Tft> PMID:12702684
- AP-1mu (Adaptor Protein complex 1, mu subunit): AP-1μ<SHE-11> (somatic clone, increased number) PMID:21194948
- AP-2alpha (Adaptor Protein complex 2, alpha subunit): AP-2α<ear4> (ectopic, somatic clone) PMID:12194853
- Arpc1 (Actin-related protein 2/3 complex, subunit 1): Arpc1<Q25sd> (somatic clone) PMID:11884035
- aurA (aurora A): aurA<37> (ectopic, somatic clone) PMID:11967150; aurA<37> (ectopic, somatic clone) PMID:16890155
- bora (aurora borealis): bora<unspecified> (ectopic, somatic clone) PMID:16890155; bora<15> (ectopic, somatic clone) PMID:16890155; bora<18> (ectopic, somatic clone) PMID:16890155
- br (broad): br<BRcore.Z4.hs> (heat sensitive) PMID:11959833
- Cse1 (Chromosome segregation 1): Cse1<EMS39> (ectopic) PMID:11944946; Cse1<ts28> (ectopic) PMID:11944946; Cse1<EMS25> (ectopic) PMID:11944946
- CtBP (C-terminal Binding Protein): CtBP<87De-10> (adult stage, somatic clone) PMID:18992810
- Cyp303a1 (Cytochrome P450 303a1): Cyp303a1<2> PMID:15327788
- dia (diaphanous): dia<5> (somatic clone) PMID:22921201
- dlg1 (discs large 1): dlg1<misb>
- dx (deltex): dx<hs.PB> PMID:7671825; dx<hs.PB> PMID:10842054; dx<hs.PB> (ectopic) PMID:10842054
- fand (fandango): fand<fas-2> (embryonic stage) PMID:9636088
- Galphao (G protein alpha subunit o): Gαo<007> (somatic clone) PMID:16617104; Gαo<007> (ectopic, somatic clone) PMID:16617104
- H (Hairless): H<mutNLS3NES> (increased number) PMID:38790181; H<C6.hs> PMID:9347918; H<C1.hs> PMID:9347918; 7 more
- ham (hamlet): ham<1> (adult stage, ectopic, somatic clone) PMID:15075290
- insv (insensitive): insv<23I> (ectopic) PMID:21765394; insv<23B> (ectopic) PMID:21765394
- Kap-alpha3 (karyopherin alpha3): Kap-α3<D93> (somatic clone) PMID:19363474
- l(2)gd1 (lethal (2) giant discs 1): l(2)gd1<1> PMID:9335602
- l(2)gl (lethal (2) giant larvae): l(2)gl<ts3> PMID:11117747; l(2)gl<4w3> (somatic clone, increased number) PMID:12725738; l(2)gl<4> (somatic clone, increased number) PMID:12725738; 4 more
- mam (mastermind): mam<2> (somatic clone) PMID:10842054
- mir-9a (mir-9a stem loop): mir-9a<J22> (ectopic) PMID:17015424
- msi (musashi): msi<1> PMID:8043282
- N (Notch): N<icd.hs> (ectopic) PMID:10500185; N<int.hs> (heat sensitive) PMID:8601489; N<spl-1> PMID:10191054; 1 more
- neur (neuralized): neur<11> (somatic clone, increased number) PMID:11180964; neur<11> (somatic clone) PMID:12852858; neur<11> (somatic clone) PMID:11180964
- numb (numb): numb<S52F> (somatic clone, increased number) PMID:16139215; numb<15> (ectopic, somatic clone) PMID:12194853; numb<hs.PU> PMID:8313469; 8 more
- phyl (phyllopod): phyl<2> (somatic clone, increased number) PMID:11526076
- pros (prospero): pros<17> (ectopic, somatic clone) PMID:12606283; pros<17> (somatic clone) PMID:12606283
- Prosbeta2 (Proteasome beta2 subunit): Prosβ2<1> (ectopic) PMID:10500185
- Prosbeta6 (Proteasome beta6 subunit): Prosβ6<1> (ectopic) PMID:10500185; Prosβ6<1> PMID:15798180
- sc (scute): sc<10-1> PMID:16554363
- sca (scabrous): sca<BP2> (ectopic) PMID:11784069; sca<BP2> PMID:11784069
- Sec15 (Secretory 15): Sec15<3> (somatic clone) PMID:16137928
- sens (senseless): sens<E2> (somatic clone) PMID:16554363; sens<E2> (cell autonomous, somatic clone) PMID:10975525
- seq (sequoia): seq<U5> (somatic clone) PMID:19444309; seq<Q8> (somatic clone) PMID:19444309; seq<A41> (somatic clone) PMID:19444309; 3 more
- shi (shibire): shi<2> PMID:9043085
- Sox15 (Sox box protein 15): Sox15<4AA> PMID:19232522
- stg (string): stg<unspecified> PMID:2106460
- Su(H) (Suppressor of Hairless): Su(H)<8> (somatic clone) PMID:8050354; Su(H)<6> PMID:8050354; Su(H)<+t6.0> (ectopic) PMID:11136980; 2 more
- Su(Tpl) (Suppressor of Triplolethal): Su(Tpl)<S-192> (somatic clone) PMID:12096188
- temp (tempura): temp<B> (somatic clone) PMID:24492843
- Tsc1 (Tsc1): Tsc1<W243X> (adult stage, somatic clone) PMID:20038815
- ttk (tramtrack): ttk<osn> (adult stage, somatic clone) PMID:7748559; ttk<osn> (somatic clone) PMID:7748559
- tws (twins): tws<55> PMID:8050365; tws<59> PMID:8050365
- vvl (ventral veins lacking): vvl<H599> (somatic clone) PMID:19232522; vvl<H599> (somatic clone, increased number) PMID:12702660
